abnormal nociception after inflammation
Rattus norvegicus, Rat Genome Database, Mammalian Phenotype annotations

changes in pain thresholds after inflammation

Identifier: MP:0002736
Parent terms: is a abnormal touch/nociception

Genes whose perturbation gives this phenotype (1):
- F2r (coagulation factor II (thrombin) receptor): PMID:12126749
